Structure: ABarppp
Species: Caenorhabditis elegans
Database: WormBase anatomy annotations
Description: embryonic cell
Identifier: WBbt:0006501
Parent terms: is a embryonic cell

Genes expressed here (5):
- ceh-13 (Homeobox protein ceh-13): WBPaper00002941; WBPaper00003508
- egl-18 (Putative transcription factor egl-18): WBPaper00004833
- elt-6 (Transcription factor elt-6): WBPaper00004833
- hcp-3 (Histone H3-like centromeric protein hcp-3): uncertain, WBPaper00005281
- nhr-2 (Nuclear hormone receptor family member nhr-2): WBPaper00040986 | uncertain, WBPaper00002779

Genes expressed here: WBPaper00040986 (16):
- aptf-4 (Transcription factor aptf-4)
- B0310.2 (C2H2-type domain-containing protein;Putative zinc finger protein B0310.2)
- egl-27 (Egg-laying defective protein 27;GATA-type domain-containing protein)
- F38C2.7 (C3H1-type domain-containing protein)
- glp-1 (glp-1/Notch intracellular domain)
- his-72 (Histone H3.3 type 2)
- hmg-11 (HMG)
- hsp-3 (Heat shock 70 kDa protein C)
- lsy-27 (Zinc finger protein lsy-27)
- nhr-25 (Nuclear hormone receptor family member nhr-25)
- sdz-28 (BTB domain-containing protein)
- sea-1 (T-box transcription factor 18)
- tbx-11 (Putative T-box protein 11)
- tbx-37 (T-box protein 37)
- tbx-38 (T-box protein 38)
- tbx-8 (T-box transcription factor tbx-8)
